# lipid homeostasis

Organism: Macaca mulatta
Source: Gene Ontology annotations
Aspect: biological process
Evidence codes: IBA biological aspect of ancestor; IEA electronic annotation

Any process involved in the maintenance of an internal steady state of lipid within an organism or cell.

Genes annotated directly (1):
- FITM2 (fat storage inducing transmembrane protein 2): involved in, IBA; IEA

Genes annotated directly: involved in, IBA (14):
- PNPLA4 (patatin like phospholipase domain containing 4)
- FITM1 (fat storage inducing transmembrane protein 1)
- ABHD4 (abhydrolase domain containing 4, N-acyl phospholipase B)
- PNPLA5 (patatin like phospholipase domain containing 5)
- PNPLA3 (patatin like phospholipase domain containing 3)
- CLN8 (CLN8 transmembrane ER and ERGIC protein)
- ABHD8 (abhydrolase domain containing 8)
- ABHD5 (abhydrolase domain containing 5, lysophosphatidic acid acyltransferase)
- PNPLA2 (patatin like phospholipase domain containing 2)
- TLCD3B (TLC domain containing 3B)
- ADCK1 (aarF domain containing kinase 1)
- PNPLA1 (patatin like phospholipase domain containing 1)
- TLCD3A (TLC domain containing 3A)
- TM6SF2 (transmembrane 6 superfamily member 2)

Genes annotated directly: involved in, IEA (19):
ABCB11 ABCB4 ANGPTL3 APOA4 ATP13A2 BLOC1S6 CCDC127 CETP DDX3X HPS6 MTCH2 NR1D2 NR1H3 PNPLA8 RAB30 SAR1B SURF4 TREM2 USF1

Further genes annotated to more specific terms (94):
ANGPTL8, LOC717517, LCAT, CYP7A1, A0A5F8AAQ7, VAPA, INSIG1, OSBPL10, APOE, APOC1, RAB18, RTN4, TLCD2, TSKU, LIPG, LAMTOR1, ORMDL1, PNLIPRP1, GPIHBP1, INS, PLPP6, ABCG4, PLA2G12B, C1QTNF3, GRAMD1B,
HSDL2, RAB7A, HNF4A, ABCA1, OSBPL11, DGAT1, ORMDL2, APOB, ABCD1, ABCG1, LPL, HDAC9, ABCA3, LDLR, NPC1L1, MED13, MYLIP, A0A5F8AIJ6, LDAH, MTTP, APOA1, LOC699486, SIRT1, DCTN1, IL18,
NR1D1, ABCG5, PNLIPRP3, EPHX2, CYP7B1, CYP39A1, DGAT2, LRP5, NR1H2, LDLRAP1, FBN1, SCARB1, PNLIP, OSBPL8, SOAT2, LIPC, OSBPL1A, APOA2, RALY, ABCA2, ABCG8, ABCA5, EHD1, SLC25A46, NPC2,
SOAT1, ANGPTL4, ENPP7, LOC719262, PCSK9, TLCD1, APOA5, TTC39B, APOC4, PNLIPRP2, FABP3, FUNDC2, TMEM97, NPC1, RORA, ORMDL3, OSBPL9, NR1H4, F6ZRF7

Identifier: GO:0055088
Parent terms: is a chemical homeostasis
Child terms with annotated genes: fatty acid homeostasis (9); acylglycerol homeostasis (34); phospholipid homeostasis (16); sterol homeostasis (74); intracellular sphingolipid homeostasis (6)
